Gene list: Intravascular papillary endothelial hyperplasia
Species: Homo sapiens
Database: Enrichr library Rare Diseases AutoRIF ARCHS4 Predictions
Set type: genes associated with a disease
Resource: https://amp.pharm.mssm.edu/geneshot/

Genes (200):
MAFG, GRAMD1A, LAMP1, ATP13A3, SDF4, LHFPL2, HEXB, ABHD12, GAA, EMP1, NIBAN2, SIGLEC1, CREG1, FLNA, SRC, LILRB4, GRN, SIRPA, ARHGEF11, TICAM1, SORBS3, TPRA1, CXCL3, MYO1E, CEBPB,
DOT1L, TPM4, NEK6, LMNA, ABCC1, GPR84, TNIP1, ACP2, NFKBIE, PTPN1, PXDC1, NDST1, CYP1B1, IL1RN, CHMP4B, CD14, SLC2A6, JCAD, PSAP, NIPAL4, ANXA5, ARHGEF2, RAB7B, PIM3, PLEKHO2,
MMP19, GRINA, GNAI2, FPR3, TPP1, LACTB, RNASE1, MYOF, COL6A1, CCRL2, EVC, TSPAN4, PFKFB3, VAC14, VSIG4, RELB, PALM2AKAP2, SEMA6B, GM2A, SPSB1, STAB1, DENND5A, ZC3H12A, SH3PXD2B, CCL2,
MMP2, FLVCR2, GNA12, CDC42BPB, FCGRT, SLC39A13, KCNN4, TRIO, CHPF2, CTSB, EPB41L2, TFE3, CCR5, LILRB5, CTSZ, TNS3, RAB3IL1, MMP9, OGFR, MAN2B1, PLEKHM2, B4GALT5, LAMC1, SPHK1, ECM1,
C1QC, MAPKAPK2, EMILIN2, SOCS3, CD81, MGAT1, TTYH3, AMPD3, CYFIP1, EHD2, IFI30, CD274, FAM20C, CD40, OLFML2B, MYO9B, RGL1, PIP5K1C, RAB35, LGMN, RASSF4, HMOX1, EMILIN1, TOM1, RAB5C,
FTL, METRNL, NUCB1, CAPG, TBC1D2B, CTSD, ACP5, NR1H3, EHD4, COL6A2, MMP14, ADM, SELENON, MRC2, RNF19B, SQOR, NPC2, CRTAP, DSE, AHRR, FOSL2, SLC43A3, SBNO2, GNS, PDCD1LG2,
PI4K2A, ENG, NFKB2, BCL3, PLD3, ADGRA2, EHD1, EPAS1, NINJ1, PDGFB, ABCD1, CSF1R, ITGB5, SLC15A3, CD163, CLIC4, WDR1, MYH9, TIMP2, ZDHHC5, CLCN7, CMKLR1, LRP1, DRAM1, TLN1,
PPARD, ICAM1, ADAM9, C1QA, FUCA1, RAB20, FTH1, HEG1, CTSL, SNX9, PLAUR, ARHGAP31, LAMB2, SLC49A3, TMEM51, SEC61A1, IER3, PTX3, HTRA1, USP12, TGFBI, PLXND1, RAPGEF1, FOLR2, TRIP10
